Organism: Homo sapiens
Source: Enrichr library lncHUB lncRNA Co-Expression
Set type: genes whose expression correlates most with the named gene across public RNA-seq samples
Resource: https://amp.pharm.mssm.edu/lnchub/

Genes (100):
ABCC4 DCAF6 ELK4 SEPSECS ECHDC2 TTC38 TSPAN1 CCDC83 TRPM4 TTC6 CHDH COQ6 MST1 SIM2 CCDC125 NLRP8 EFCAB12 AMACR C2orf72 CAMKK2 TCEA3 GNMT PAOX LRRC75B ZNF350
OR52R1 AFMID MPC2 EPHX2 DCXR PLIN5 TBC1D8 HGD PNPLA7 WDR93 PNKD MCEE ANO7 NUDT13 TAB3 MTARC1 CUX2 DMXL1 SLC37A4 SLC43A1 TMEM220 AQP11 OR11H12 ERI2 SLC45A3
GOLGB1 GK5 NAAA CPNE4 HPN RNASE4 STEAP1 YIPF1 TP53INP1 POTEG TUT7 KLK4 CHRNA2 STEAP2 SUOX CREB3L4 FAM111A OR11H1 SPATA6L PLPP6 OR51F2 DECR2 TRPV6 GGT1 C1QTNF3-AMACR
TMPRSS2 GLYATL1 FBXL8 OR51S1 ERGIC1 BBS4 SPDEF C11orf52 SAR1B OR51A7 FAAH MIA3 ARHGEF38 KLK3 ENTPD5 FOXA1 OR51T1 DHTKD1 AR SEC16B MIPEP POTEM POTEH RWDD2A SLC10A5

Set: LINC00939
